Skin Erosion
Homo sapiens, Enrichr library GeDiPNet 2023

Set type: genes associated with a disease
Resource: http://gedipnet.bicnirrh.res.in/

Genes (16):
NAXE, LAMB3, ZMPSTE24, ATP2C1, TGM5, DSP, CSTA, ARL6IP6, JUP, LMNA, LAMA3, LAMC2, COL2A1, ITGB4, COL7A1, PLEC
